Organism: Homo sapiens
Source: Harmonizome dataset COMPARTMENTS Text-mining Protein Localization Evidence Scores
Set type: cellular component
Association: protein-cellular component associations from automated text-mining of biomedical literature
Measurement: association by text-mining

Genes (22):
- DLD (dihydrolipoamide dehydrogenase)
- OGDH (oxoglutarate dehydrogenase)
- NARS1 (asparaginyl-tRNA synthetase 1)
- SDHD (succinate dehydrogenase complex subunit D)
- ETF1 (eukaryotic translation termination factor 1)
- DLST (dihydrolipoamide S-succinyltransferase)
- MDH2 (malate dehydrogenase 2)
- MDH1 (malate dehydrogenase 1)
- SNX9 (sorting nexin 9)
- HSP90AB1 (heat shock protein 90 alpha family class B member 1)
- AARS1 (alanyl-tRNA synthetase 1)
- TPM2 (tropomyosin 2)
- IDH2 (isocitrate dehydrogenase (NADP(+)) 2)
- APOE (apolipoprotein E)
- SDHC (succinate dehydrogenase complex subunit C)
- SDHB (succinate dehydrogenase complex iron sulfur subunit B)
- SUCLG2 (succinate-CoA ligase GDP-forming subunit beta)
- DCX (doublecortin)
- GRP (gastrin releasing peptide)
- HK1 (hexokinase 1)
- FGF2 (fibroblast growth factor 2)
- PTH (parathyroid hormone)

Gene set: mitochondrial tricarboxylic acid cycle enzyme complex
Any of the heteromeric enzymes, located in the mitochondrion, that act in the tricarboxylic acid (TCA) cycle. (Gene Ontology, GO_0030062)
